Organism: Saccharomyces cerevisiae
Source: YeastEnrichr library PPI Hubs BioGRID 2018
Set type: interaction partners of the named gene

Genes (84):
- VMA8 (H(+)-transporting V1 sector ATPase subunit D)
- NUP100 (FG-nucleoporin NUP100)
- YHM2 (Yhm2p)
- TFG2 (transcription factor IIF subunit TFG2)
- NUP145 (nucleocytoplasmic transporter NUP145)
- PLN1 (Pln1p)
- GIS2 (mRNA-binding translational activator GIS2)
- PAA1 (polyamine acetyltransferase)
- ARC1 (Arc1p)
- RPT4 (proteasome regulatory particle base subunit RPT4)
- NUP57 (FG-nucleoporin NUP57)
- TSR2 (Tsr2p)
- AGFG1
- BSC5 (Bsc5p)
- GAR1 (H/ACA snoRNP pseudouridylase subunit GAR1)
- OAC1 (Oac1p)
- TDA5 (Tda5p)
- GCN1 (Gcn1p)
- URA2 (bifunctional carbamoylphosphate synthetase/aspartate transcarbamylase)
- RPS26A (40S ribosomal protein eS26 RPS26A)
- NAB2 (mRNA-binding protein NAB2)
- POM33 (nucleoporin POM33)
- AYR1 (acylglycerone-phosphate reductase)
- UBC
- PSD1 (phosphatidylserine decarboxylase 1)
- RTN2 (Rtn2p)
- SYO1 (Syo1p)
- RPP0 (60S ribosomal protein uL10 RPP0)
- RPN10 (proteasome regulatory particle base subunit RPN10)
- PGM2 (phosphoglucomutase PGM2)
- RPS9B (40S ribosomal protein uS4 RPS9B)
- DIM1 (putative dimethyladenosine transferase)
- BCL1 (ribosomal protein chaperone BCL1)
- SAC1 (phosphatidylinositol-3-phosphatase SAC1)
- ALD4 (aldehyde dehydrogenase (NADP(+)) ALD4)
- RPS14B (40S ribosomal protein uS11 RPS14B)
- LCB2 (serine C-palmitoyltransferase LCB2)
- ADR1 (DNA-binding transcription factor ADR1)
- PUF3 (mRNA-binding protein PUF3)
- MRT4 (ribosome assembly factor MRT4)
- HTA2 (histone H2A)
- FAP7 (nucleoside-triphosphatase)
- FAA1 (long-chain fatty acid-CoA ligase FAA1)
- PET9 (ADP/ATP carrier protein PET9)
- NUP98
- GSP1 (Ran GTPase GSP1)
- PUB1 (Pub1p)
- ENP1 (snoRNA-binding rRNA-processing protein ENP1)
- HTB1 (histone H2B)
- RPL12A (60S ribosomal protein uL11 RPL12A)
- DPS1 (aspartate--tRNA ligase DPS1)
- SSB2 (Hsp70 family ATPase SSB2)
- TSC13 (trans-2-enoyl-CoA reductase (NADPH) TSC13)
- HSP104 (chaperone ATPase HSP104)
- RPS13 (40S ribosomal protein uS15 RPS13)
- NUP214
- RPN11 (proteasome regulatory particle lid subunit RPN11)
- ADH4 (alcohol dehydrogenase ADH4)
- HRP1 (Hrp1p)
- NUP1 (FG-nucleoporin NUP1)
- NOP1 (rRNA methyltransferase NOP1)
- BGL2 (glucan 1,3-beta-glucosidase)
- HTA1 (histone H2A)
- BFR1 (Bfr1p)
- MIR1 (Mir1p)
- NUP116 (FG-nucleoporin NUP116)
- KTR3 (mannosyltransferase KTR3)
- NDE1 (NADH-ubiquinone reductase (H(+)-translocating) NDE1)
- RPC82 (DNA-directed RNA polymerase III subunit C82)
- NUP42 (FG-nucleoporin NUP42)
- GSP2 (Ran GTPase GSP2)
- NUP49 (FG-nucleoporin NUP49)
- KAP123 (karyopherin KAP123)
- YRB1 (Ran GTPase-binding protein YRB1)
- TUB1 (alpha-tubulin TUB1)
- LRS4 (Lrs4p)
- ECM29 (Ecm29p)
- SSA1 (Hsp70 family ATPase SSA1)
- HEM15 (ferrochelatase HEM15)
- DHH1 (DExD/H-box ATP-dependent RNA helicase DHH1)
- CLU1 (translation initiation factor 3 subunit CLU1)
- CBP6 (Cbp6p)
- HHT1 (histone H3)
- ASR1 (ubiquitin-protein ligase ASR1)

Gene set: KAP104
